Gene set: ALENDRONATE SODIUM
Species: Homo sapiens
Database: Harmonizome dataset DGIdb Drug Targets 2026
Link: https://dgidb.org/results?searchType=drug&searchTerms=ALENDRONATE SODIUM
Set type: drug
Association: protein-drug associations by data aggregation and curation
Measurement: association by data aggregation

Genes (12):
PTPN4 SOST IL11 MVK DKK1 FDPS PTPRC SIRT1 CYP19A1 PLAU ESR2 VDR
